mir543
Homo sapiens, Harmonizome dataset GeneRIF Biological Term Annotations

microRNA 543. microRNAs (miRNAs) are short (20-24 nt) non-coding RNAs that are involved in post-transcriptional regulation of gene expression in multicellular organisms by affecting both the stability and translation of mRNAs. miRNAs are transcribed by RNA polymerase II as part of capped and polyadenylated primary transcripts (pri-miRNAs) that can be either protein-coding or non-coding. The primary transcript is cleaved by the Drosha ribonuclease III enzyme to produce an approximately 70-nt stem-loop precursor miRNA (pre-miRNA), which is further cleaved by the cytoplasmic Dicer ribonuclease to generate the mature miRNA and antisense miRNA star (miRNA*) products. The mature miRNA is incorporated into a RNA-induced silencing complex (RISC), which recognizes target mRNAs through imperfect base pairing with the miRNA and most commonly results in translational inhibition or destabilization of the target mRNA. The RefSeq represents the predicted microRNA stem-loop. [provided by RefSeq, Sep 2009] (NCBI Entrez Gene Database, 100126335)

Set type: biological term
Association: gene-biological term associations from literature-supported statements describing functions of genes
Measurement: association by literature curation

Genes (2):
MIR145 MIR543
